Organism: Bos taurus
Source: Gene Ontology annotations
Aspect: cellular component
Evidence codes: IEA electronic annotation; ISS sequence or structural similarity

Genes annotated directly (1):
- HOXA11 (homeobox A11): part of, ISS; IEA

Genes annotated directly: part of, IEA (21):
- RAD51 (RAD51 recombinase)
- XRCC6 (X-ray repair cross complementing 6)
- GATA1 (GATA binding protein 1)
- RAD52 (RAD52 homolog, DNA repair protein)
- ST18 (ST18 C2H2C-type zinc finger transcription factor)
- KCNIP3 (potassium voltage-gated channel interacting protein 3)
- TOP1 (DNA topoisomerase I)
- ATF6B (activating transcription factor 6 beta)
- SOX12 (SRY-box transcription factor 12)
- SUZ12 (SUZ12 polycomb repressive complex 2 subunit)
- POLR2H (RNA polymerase II, I and III subunit H)
- TREX1 (three prime repair exonuclease 1)
- LEF1 (lymphoid enhancer binding factor 1)
- HESX1 (HESX homeobox 1)
- NFYA (nuclear transcription factor Y subunit alpha)
- JUP (junction plakoglobin)
- NFE2L2 (NFE2 like bZIP transcription factor 2)
- SMAD3 (SMAD family member 3)
- XRCC5 (X-ray repair cross complementing 5)
- CHD4 (chromodomain helicase DNA binding protein 4)
- FOS (Fos proto-oncogene, AP-1 transcription factor subunit)

Genes annotated directly: part of, ISS (4):
- CTNNB1 (catenin beta 1)
- GTF2B (general transcription factor IIB)
- HMGA2 (high mobility group AT-hook 2)
- MYOG (myogenin)

Further genes annotated to more specific terms (178):
A0A3Q1LMR9 A0A3Q1LNX0 A0A3Q1M588 A0A3Q1MFW6 A0A3Q1MGF7 A0A3Q1MJQ1 A0AAA9RXV7 A0AAA9RY85 A0AAA9S2K6 A0AAA9S9E6 A0AAA9SR86 A0AAA9SZG7 A0AAA9TDR2 A0AAA9TJG5 A0AAA9TKM2 A0AAA9TPY5 A0ABI0NJH9 A0ABI0NRB4 A0ABI0NUH6 A0ABI0NWC0 A0ABI0P0R8 A0ABI0P367 ACD ACTB ACTL6A
BRF1 BRF2 CDC45 CDC5L CENPA CTC1 DONSON E1B7N2 ERCC3 F1MJU1 F1MXH9 G3MWH4 G3N080 G3N081 G3N0F3 G3N2A3 G5E6E8 GINS1 GINS3 GINS4 GLYR1 GTF2A1 H1-0 H1-1 H1-10
H1-12 H1-2 H1-3 H1-4 H1-5 H1-6 H1-8 H1-9 H2AC1 H2AC10 H2AC12 H2AC20 H2AC21 H2AC25 H2AC6 H2AJ H2AL1Q H2AL3 H2AX H2AZ1 H2AZ2 H2B H2BC1 H2BC11 H2BC12
H2BC15 H2BC26 H2BC3 H2BC5 H2BK1 H2BN1 H3-3A H3-3D H3-4 H3-5 H4C12 H4C14 HELB HIST1H4D HIST2H3D HP1BP3 ING3 IRF4 KAT5 KAT6A KAT6B KDM1B LOC100297725 LOC100301024 LOC100847716
LOC107131385 LOC107131556 LOC107132619 LOC115945178 LOC132344729 LOC132344755 LOC132345710 LOC132346307 LOC132346643 LOC523458 LOC524236 LOC525863 LOC526226 LOC526789 LOC528006 LOC613345 LOC614881 LOC616431 LOC619094 LOC781224 LOC782601 MACROH2A1 MACROH2A2 MBTD1 MCM2
MCM3 MCM5 MCM6 MCM7 MRGBP NEFH ORC3 P0C0S9 P62803 P62808 P68432 P84227 PLRG1 POLA1 POLA2 POLD1 POLD2 POLD3 POLD4 POLR2M POT1 PRIM1 PRIM2 PRM1 PRPF19
RAG1 RAG2 RECQL5 RPAP2 RPRD1A RPRD1B RUVBL1 RUVBL2 SHPRH SLF1 SMARCAL1 SPHK2 STN1 SUBH2BV TEN1 TERB1 TERF1 TERF2 TERF2IP TINF2 TNP1 TNP2 TONSL TWNK VPS72
WDR18 XPA YEATS4

GO term: protein-DNA complex
A macromolecular complex containing both protein and DNA molecules.
Identifier: GO:0032993
Synonyms: DNA-protein complex
Parent terms: is a protein-containing complex
Child terms with annotated genes: telomere cap complex (10); nucleosome (127); replisome (19); DNA replication preinitiation complex (10); pre-replicative complex (2); DNA recombinase complex (2); transcription preinitiation complex (10)
